StemCell_Fang09_79genes
Homo sapiens, GeneSigDB

Table 1. Selected genes up-regulated by hypoxia in human monocyte-derived macrophages in vitro * Genes shown previously to be regulated by NF-?B (or where the gene promoters contain NF-?B-binding sites). † Gene names that were also shown in the present study to be upregulated by hypoxia using quantitative RT-PCR. ‡ It is currently debatable as to whether the human VEGFA gene is an NF-?B target gene as there is not a well-characterized ?B site in its promoter. In mice  there is a putative ?B site  but it is not clear whether it is functional.

Tissue: Stem Cell
Study organism: Human
Platform: affy_U133Plus2
Source paper: PMID 19454749, Table11

Genes (76):
TREM1, EDN1, RELA, ANGPT2, NFKBIA, TNFRSF1B, HK1, MIF, DDIT4, VEGFA, ETS2, TNFAIP6, PFKP, ANPEP, SERPINE1, TIMP1, TRAF1, CCL20, CCL5, CXCL8, IL1B, BTG1, MAP3K8, CXCR4, CA12,
CCR7, ALDOC, HMOX1, WNT5A, SLC7A5, F3, HILPDA, NFKB2, TNS1, CFB, PFKFB3, CXCL1, IL1A, NCF1, CXCL2, MMP7, ERO1A, ELL2, ADORA2A, STAT6, RIPK2, IL6, PTGS2, NDRG1, HSPA1B,
SERPINB2, IRAK3, ADM, IL12B, BNIP3L, ENO2, ADAM8, IGFBP6, CLCF1, SLC2A1, EGLN1, SLC2A5, SLC2A6, STAT4, NFKBIE, TNIP2, TNFAIP3, SLC2A3, CSF2, EGLN3, CCL3, IL23A, TNF, IER3, IL18,
ALDOA
